Organism: Mus musculus
Source: Gene Ontology annotations
Aspect: biological process
Evidence codes: IBA biological aspect of ancestor; IEA electronic annotation; IMP mutant phenotype; ISO sequence orthology

Genes annotated directly (6):
- Kcnq1 (potassium voltage-gated channel, subfamily Q, member 1): acts upstream of or within, IMP PMID:12766260; IMP PMID:15004216 | involved in, IBA; IEA; ISO
- Kcnj8 (potassium inwardly-rectifying channel, subfamily J, member 8): involved in, IEA; ISO
- Kcnh2 (potassium voltage-gated channel, subfamily H (eag-related), member 2): involved in, ISO
- Kcne2 (potassium voltage-gated channel, Isk-related subfamily, gene 2): involved in, ISO
- Dlg1 (discs large MAGUK scaffold protein 1): involved in, IMP PMID:25447080
- Kcne1 (potassium voltage-gated channel, Isk-related subfamily, member 1): involved in, IEA; ISO

Genes annotated directly: involved in, IEA (5):
Kcnd3, Kcne3, Kcne4, Kcne5, Scn2b

GO term: membrane repolarization during ventricular cardiac muscle cell action potential
The process in which ions are transported across a membrane such that the ventricular cardiomyocyte membrane potential changes in the direction from the positive membrane potential at the peak of the action potential towards the negative resting potential.
Identifier: GO:0098915
Parent terms: is a membrane repolarization during cardiac muscle cell action potential; is a ventricular cardiac muscle cell membrane repolarization; part of ventricular cardiac muscle cell action potential
